cGMP catabolic process
Rattus norvegicus, Gene Ontology annotations

The chemical reactions and pathways resulting in the breakdown of cyclic GMP, guanosine 3',5'-phosphate.

Identifier: GO:0046069
Synonyms: cGMP breakdown; cGMP catabolism; cGMP degradation
Parent terms: is a purine ribonucleotide catabolic process; is a cyclic nucleotide catabolic process; is a cGMP metabolic process
Aspect: biological process
Evidence codes: IBA biological aspect of ancestor; IDA direct assay; IEA electronic annotation; IMP mutant phenotype; ISO sequence orthology; ISS sequence or structural similarity

Genes annotated directly (6):
- Gnat1 (G protein subunit alpha transducin 1): involved in, IDA PMID:7878085
- Pde10a (phosphodiesterase 10A): involved in, IDA PMID:10583409; IEA
- Pde1a (phosphodiesterase 1A): involved in, IMP PMID:16514069
- Pde2a (phosphodiesterase 2A): involved in, IBA; ISO
- Pde5a (phosphodiesterase 5A): acts upstream of or within, ISO | involved in, IEA
- Pde9a (phosphodiesterase 9A): involved in, ISS; IBA; IEA; ISO
